Organism: Homo sapiens
Source: Enrichr library huMAP
Set type: proteins that physically interact with the named protein or belong to its complex
Resource: http://proteincomplexes.org/

Genes (52):
GADD45GIP1 MALSU1 MRPL1 MRPL10 MRPL11 MRPL12 MRPL13 MRPL14 MRPL15 MRPL16 MRPL17 MRPL18 MRPL19 MRPL2 MRPL20 MRPL21 MRPL22 MRPL23 MRPL24 MRPL27 MRPL28 MRPL3 MRPL30 MRPL32 MRPL33
MRPL34 MRPL35 MRPL37 MRPL38 MRPL39 MRPL4 MRPL40 MRPL41 MRPL42 MRPL43 MRPL44 MRPL46 MRPL47 MRPL48 MRPL50 MRPL51 MRPL52 MRPL53 MRPL54 MRPL55 MRPL57 MRPL58 MRPL9 MRPS18A MTERF3
NGRN YARS2

Gene list: MRPS30
